# MP:0010383 increased adenoma incidence

Organism: Mus musculus
Source: Enrichr library MGI Mammalian Phenotype 2017
Set type: genes associated with a phenotype

Genes (19):
Il6st, Brip1, Stk11, Atm, Exo1, Sptbn1, Prdx1, Kitl, Tff1, Tsc2, Pole, Fancd2, Rassf1, Mlh1, Apc, Mcm9, Kcne2, Ssbp2, Errfi1
